DNA insertion or deletion binding
Danio rerio, Gene Ontology annotations

Binding to a double-stranded DNA region containing an insertion or a deletion.

Identifier: GO:0032135
Synonyms: insertion binding
Parent terms: is a mismatched DNA binding
Aspect: molecular function
Evidence codes: IBA biological aspect of ancestor

Genes annotated directly (1):
- msh3 (mutS homolog 3 (E. coli)): contributes to, IBA
